Organism: Homo sapiens
Source: ChEA3 tissue library, brain
Content: genes co-expressed with the factor in samples of this tissue

Co-expressed genes (300):
RPA2P3, RP11-552E4.2, PABPN1, RP11-33A14.3, RPL14, RPL28, ANP32B, HNRNPM, KHSRP, RPS28, HSPE1P22, RPL22, MSI1, RALY, HMGB3P1, RPS29, RPL10A, RPL27A, PCBP2, SF3A1, RPS21, DDX54, RPL11, IGDCC3, RPL6,
RP11-621K7.1, RPSAP62, RPS20, PDAP1, RPL38, RPS26, PTBP1, RPL18, H1-10, APRT, CTB-63M22.1, RP11-36C20.1, BRD4, RPS16, FUS, CFL1, RPL36, RPL35, RPL24, NR2F1, RPSA, RPL13, PCBP1, UBA52, RPS23,
RPL36A-HNRNPH2, NR2F2, RPL36AL, RPL12, RPL17, GATC, RANBP1, FAU, RPLP0P2, UBE2I, PRMT1, FAM110A, SPEF1, RPL32, SLC25A6, NACA, RPL35A, H3-3A, RP11-314A20.1, RPS13, RPL31, EMC6, ATP5F1E, RPS2, CIMIP2A,
HNRNPAB, ZNF90, RPS15, TKT, RPS12P5, MIDN, YIPF2, RP11-452G18.2, AC074121.4, RPS17, NOP53, BTF3, PPP4C, PABPC1, YBX1, VCP, MZT2B, RPLP2, IRX3, PNKP, NACA4P, BRI3, RPL13A, ATXN2L, RPS9,
PTMA, AC006386.1, AC012005.1, MCMDC2, RPL30, AC010970.2, RPLP1, POLR2L, RPL37, PTMS, RPL17-C18orf32, CRABP2, RPL37A, RPS7, RAD9A, ABHD17A, ILF3, EIF3CL, CFAP100, IDH2, TCF3, SMARCD1, SERF2, HMGB1P26, AC018738.2,
RPS8, RPL19, MAMDC4, SNRPA, RPL7A, FBL, GNB2, ATP5F1AP2, RPL6P25, RPL12P38, EIF3F, CSTB, RPS12, ZFP36L1, RGMA, SNRPF, FUZ, AC016739.2, LRRC75A, MKNK2, EIF5AL1, RPL41, CORO1B, PPDPF, RPS6,
PCNPP3, RP11-324J13.1, RP11-864N7.2, RP11-691N7.6, LSM4, RPS8P6, DTX4, CTD-2248H3.1, SOX3, OAZ1, UQCRFS1, NDUFC2-KCTD14, METRN, MARCKSL1, POLR2E, CSNK1E, PIP4P1, RPS4X, AC107983.4, PRELID1, SF3B4, RP11-290O12.1, RPL4, RPS27, LOC102724594,
MTA1, RABL6, SNRPD1, HSF1, SNRPD3, TRAPPC5, ZNF423, GADD45GIP1, RPL23A, P2RX5-TAX1BP3, SRSF9, ZNF428, RPL27, MRPS24, RPL26, RP3-476K8.4, SLC27A4, RPS24, SELENOH, MBD3, ALPL, IRX5, RPL13AP3, FAAP20, PSMA7,
COMMD4, PCDH8, MIER2, AC090498.1, TUFM, ZC3H18, RPS19, RP11-876N24.1, STAB1, HMGN1, UBE2S, RPL23, RP11-382H24.2, RMND5B, RP11-106M7.4, IL18BP, ISYNA1, MIF, NACA2, LIPH, CCNK, NTF3, AC000089.3, ACKR3, NDUFAF8,
NELFB, JTB, CTD-2369P2.12, MARK2, CATSPERH, RPL3P4, COX5A, HNRNPUL1, CTDP1, RPL5P29, RP11-570P14.1, TSPAN18, RPL10, PHB2, SLC60A2P1, C15orf61, TMA7, CYC1, MED16, COX7C, KDELR1, HINT1, RNF7, SERBP1, NUCLEOLIN,
HNRNPA3, RPL13AP20, RP11-364L4.1, NPC2, ANAPC11, PRICKLE4, RPS3, RPL23AP17, KCTD5, PFDN2, RPS28P7, RPL36A, NPRL3, MEX3A, HMGA1, RPS10, RP11-234N17.1, MAGEF1, CTD-2287O16.1, RCOR2, SMARCA4, MMACHC, RP11-11A9.1, CENPV, TMEM258,
LOC401913, HIC2, CBX3, TUBA4B, RP11-349G13.2, IGF2BP1, SAP30, SOX12, TOP1, H4C3, RACK1, DENND1A, RP11-326C3.4, H2AC18, AC007192.4, PIGL, LMNB1, RP11-302I18.1, PBX2, EIF5A, RP4-765C7.2, AC092384.1, LA16C-2F2.5, RP11-11A9.2, RP11-182J1.11

Transcription factor: RFX1 (regulatory factor X1)
